Organism: Mus musculus
Source: Alliance of Genome Resources disease annotations
Evidence codes: IEA electronic annotation

Associated genes (1):
- Shq1 (SHQ1 homolog (S. cerevisiae)): implicated via orthology, IEA based on SHQ1 (Hsa)

Disease: dystonia 35, childhood-onset
A dystonia characterized by the onset of a dystonic movement disorder in the first year of life that has material basis in compound heterozygous mutation in the SHQ1 gene on chromosome 3p13.
Identifier: DOID:0060955
Synonyms: DYT35
Parent terms: is a autosomal recessive disease; is a dystonia
